# increased respiratory epithelial sodium ion transmembrane transport

Organism: Mus musculus
Source: Mouse Genome Informatics, Mammalian Phenotype annotations of single-gene genotypes

increase in the directed movement of sodium ion from one side of the respiratory epithelial cell membrane to the other

Genes whose perturbation gives this phenotype (1):
- Cftr (CF transmembrane conductance regulator): Cftr<tm1Hsc>/Cftr<tm1Hsc> PMID:8589719

Identifier: MP:0014183
Parent terms: is a abnormal respiratory epithelial sodium ion transmembrane transport
